Gene-disease associations from all sources, text mining included, DisGeNET
Organism: Homo sapiens

Xp21 Contiguous Gene Deletion Syndrome: NR0B1
Xq25 DUPLICATION SYNDROME: STAG2
Xq25 TRIPLICATION SYNDROME: STAG2
Xy female gonadal dysgenesis: SRY
Y-shaped metacarpals: GLI3, HOXD13, NEK1
YOU-HOOVER-FONG SYNDROME: TELO2
YUAN-HAREL-LUPSKI SYNDROME: RAI1
Yao syndrome: NOD2, MEFV, S100A12, NLRP12, NLRP3
Yeast infection: TLR2, VEGFA
Yellow fever vaccine-associated viscerotropic disease: MTX1, CCL5
Yellow mutant oculocutaneous albinism: TYR
Yellow papule: ABCC6
Yellow subcutaneous tissue covered by thin, scaly skin: PHGDH
Yellow/white lesions of the macula: ABCA4, PRPH2, ELOVL4, PROM1, CNGB3
Yellow/white lesions of the retina: RDH5, PRPH2, RHO, RLBP1
Yemenite deaf-blind hypopigmentation syndrome: SOX10
Yorifuji Okuno syndrome: GATA6
Young Simpson syndrome: KAT6B, ALB
Young Syndrome: CFTR
Yunis Varon syndrome: FIG4, VAC14, MCOLN1
Yusho Disease: CCL5
ZAP70 deficiency: ZAP70, CYBB, PNP, NCF1
ZIMMERMANN-LABAND SYNDROME 1: KCNH1, ATP6V1B2
ZIMMERMANN-LABAND SYNDROME 2: ATP6V1B2
Zebra body myopathy: ACTA1, ACTB, TPM2, SELENON
Zenker Diverticulum: MCL1, TG
Zhu-Tokita-Takenouchi-Kim syndrome: SON
Zinc Deficiency, Neonatal, due to Low Breast Milk Zinc: SLC30A2
Zlotogora-Ogur syndrome: NECTIN1, WNT10A, IRF6, PVR, GRHL2
Zunich neuroectodermal syndrome: PIGL
[X]Spinal osteochondrosis, unspecified: VDR
^A^gamma delta beta^0^ thalassemia: HBB, HBA1, HBA2, HBD
aberrant right subclavian artery: PLD1, POC1A
abnormal taste: AVP
activation of latent virus: CD28, CCR5
acute myelomonoblastic leukemia: MYH11
acute sore throat: AMCN
adenoid cystic carcinoma of lung: DDR2
adiposity: PDGFRL, TBCE, TFAP2B, FTO
adnexal lesion: KNTC1
